PMC9270251-mmc2.xlsx-4 Filtered DEGs Control Vs KD 3-Gene ID AR
Homo sapiens, Enrichr library Rummagene transcription factors

Study: PMC9270251
Set type: gene sets mined from supplementary tables of open-access papers
Resource: https://rummagene.com/

Genes (1278):
AAR2, AARS1, AASDH, ABCA1, ABCF2, ABCF2-H2BK1, ABHD14B, ABITRAM, ABRACL, ABT1, ACACA, ACAD8, ACAT2, ACBD4, ACLY, ACP2, ACP6, ACTA2, ACTB, ACTG1, ACTR1B, ADAMTS13, ADGRG6, ADI1, ADIPOR2,
AFF3, AGA, AGAP1, AGO4, AGTPBP1, AHI1, AHRR, AHSA1, AJUBA, AK7, AKAP3, AKIP1, AKNA, AKR7A2, AKR7A3, AKR7L, AKT3, ALDH1B1, ALDH1L2, ALG10, ALG10B, ALG3, ALG6, ALG9, ALPK1,
AMT, ANK2, ANKRA2, ANKRD24, ANKRD26, ANKRD31, AP3B2, AP3S2, APEH, APLF, APOLD1, APRT, ARB2A, ARFGEF3, ARHGDIA, ARHGEF2, ARHGEF9, ARMC6, ARMCX5-GPRASP2, ARPC1B, ARPC4, ARPC5, ARPIN, ARRDC3, ARRDC4,
ASL, ASNS, ASS1, ATAD3A, ATAD3B, ATAD3C, ATF3, ATF5, ATF6, ATG10, ATG16L2, ATOSA, ATOX1, ATP2A2, ATP5MC1, ATP5MC3, ATP5ME, ATP5MF, ATP5MJ, ATP5MK, ATP6V0B, ATP6V1E2, ATXN1, ATXN2L, AVIL,
B3GAT1, B4GAT1, BACH2, BAIAP2, BASP1, BAZ2B, BBC3, BCAP31, BCAS3, BCAT1, BCL11B, BCLAF1, BEST1, BEX1, BEX2, BHLHE41, BID, BIN1, BLCAP, BLTP3A, BMP2, BNIP3L, BOLA1, BORCS8, BRMS1,
BRSK1, BYSL, BZW2, C1GALT1C1, C1QTNF6, C5, CA2, CA5B, CA8, CACNA1B, CACNG6, CACYBP, CALCOCO2, CALR, CAMK2N1, CAMK2N2, CANT1, CAP1, CAPG, CAPNS1, CARS1, CATSPERE, CBR1, CBX1, CCDC107,
CCDC110, CCDC122, CCDC15, CCDC170, CCDC171, CCDC191, CCDC50, CCDC82, CCNB1IP1, CCNE1, CCNF, CCNQ, CCT3, CCT6B, CD59, CD70, CDC20, CDC42BPA, CDH4, CDK5RAP3, CDKN1A, CEACAM19, CEBPB, CEBPG, CECR2,
CELF4, CENPW, CENPX, CEP290, CEP57, CEP57L1, CEP63, CEP95, CFAP20DC, CFAP263, CFAP300, CFAP53, CFAP70, CFAP97, CFL1, CGN, CHCHD7, CHD2, CHID1, CHP1, CHRM3, CHRNA5, CHST12, CIC, CINP,
CIRBP, CITED1, CLEC2D, CLGN, CLHC1, CLIC4, CLMN, CLN3, CLN6, CLPTM1, CLPTM1L, CLU, CNN2, CNP, CNTNAP3, CNTNAP3B, CNTNAP3C, COA3, COL2A1, COLGALT2, COMMD4, COMT, COPS9, COQ5, CORO1B,
COX14, COX6B1, COX7A2, COX7A2P2, COX7C, CPEB1, CREB3L4, CREB5, CREBRF, CRELD2, CRK, CRMP1, CRTAC1, CRY1, CSTB, CTAGE1, CTAGE15, CTAGE4, CTAGE6, CTAGE8, CTAGE9, CTBS, CTF1, CTH, CTNNB1,
CTNS, CTSA, CTSL, CTSV, CUTA, CYB5A, CYB5B, CYB5D2, CYBC1, CYCS, CYFIP2, CYP46A1, DAD1, DAG1, DAPK2, DBI, DBN1, DCAF10, DCAF11, DCAF8, DCBLD2, DCLK2, DCT, DCTPP1, DCXR,
DDA1, DDB2, DDIAS, DDIT3, DDR2, DDT, DDTL, DDX23, DDX39A, DEF8, DEGS2, DENND2A, DEXI, DHCR24, DHCR7, DHRS2, DHX30, DHX33, DHX37, DIAPH2, DIPK1B, DLAT, DLG4, DLX4, DMC1,
DMXL2, DNAAF11, DNAH11, DNAH12, DNAH14, DNAH6, DNAI4, DNAI7, DNAJA1, DNAJB1, DNAJB9, DNAJC5, DNAL4, DNHD1, DOC2A, DOCK3, DOK1, DPH2, DPYSL3, DSC3, DTNA, DTX3, DTX4, DUSP16, DUSP8,
DYNLL1, DYNLL2, EARS2, EBF4, EBP, EBPL, ECI2, ECT2, EDA2R, EEF1A2, EFCAB6, EFTUD2, EIF1, EIF2B1, EIF3B, EIF4E2, EIF4EBP1, EIF4G1, EIF5A, EIF5AL1, ELAC2, ELOVL6, EMC6, EMC8, EMG1,
EN2, ENDOD1, ENKD1, ENO2, ENO3, ERG28, ESS2, EXOSC4, EXOSC7, EXOSC8, EYA3, F8, FABP5, FABP5P3, FAF1, FAHD2A, FAHD2B, FAM162A, FAM167A, FAM169A, FAM184A, FAM217B, FAM227A, FAM228B, FAN1,
FARSA, FASN, FASTKD4, FASTKD5, FAXDC2, FBF1, FBLL1, FBXL17, FBXO17, FBXO4, FBXW4, FBXW8, FDFT1, FDPS, FEN1, FERMT2, FEZ1, FGF21, FGF9, FGFR3, FHIT, FHOD1, FIS1, FKBP2, FKBP4,
FLT1, FOXD1, FOXO4, FOXP2, FSTL4, FTSJ3, FUCA1, FUOM, FUZ, FXN, FYN, FZD5, FZD6, G0S2, G6PD, GAB2, GAB4, GABBR1, GABBR2, GABPB2, GADD45A, GADD45GIP1, GAL, GCAT, GCDH,
GDAP1L1, GDF11, GDF15, GEMIN4, GEMIN5, GEMIN6, GFPT1, GGACT, GINS1, GINS4, GJA1, GLA, GLMP, GLYCTK, GM2A, GMDS, GNG4, GNPDA1, GPATCH4, GPRASP2, GPT2, GRB10, GRIP2, GRPEL1, GRWD1,
GSTM3, GSTP1, GTF3C1, GTF3C6, GTPBP2, GUCY1A2, GYPC, H1-0, HARS1, HAUS7, HERPUD1, HES1, HEXIM1, HGSNAT, HHAT, HHIP, HIRIP3, HLCS, HMGB1, HMGB3, HMGCR, HMGCS1, HMGN3, HMMR, HMOX2,
HNRNPAB, HOXB9, HOXC13, HOXC4, HOXD8, HRAS, HRK, HS3ST3A1, HSBP1, HSD17B7, HSP90AA1, HSP90AA4P, HSP90AB1, HSP90AB3P, HSPA13, HSPA1B, HSPA1L, HSPA8, HSPBP1, HSPE1, HSPH1, HUS1, IARS1, ICA1, ICA1L,
ID1, ID3, ID4, IDNK, IDS, IFT38, IFT74, IFT88, IGF2, IMMP2L, IMP3, IMP4, IMPDH1, INCENP, INHBA, INHBB, INHBE, INSIG1, INSM1, IPO4, IQCH, IQGAP3, IRF2BP2, IRS2, ISG15,
ISG20L2, ITPRIPL1, JDP2, JHY, JMJD6, JMY, JPT1, JPT2, JUN, JUNB, KATNAL2, KCNMA1, KCNQ2, KCNT2, KCTD15, KCTD19, KDELR2, KDM1B, KDM6B, KDM7A, KHDC1, KHDC1L, KHDRBS3, KIF1A, KIF20A,
KIF27, KIZ, KLF6, KLHDC7B, KLHL24, KLHL3, KPNA2, KPNA6, KRCC1, LACTB, LAMB2, LAMP1, LAMTOR1, LAMTOR5, LARP6, LARS2, LDHA, LDLR, LETM1, LETMD1, LIG4, LIN28B, LIPE, LLGL2, LMO4,
LMO7, LONRF2, LOXL4, LPCAT3, LPP, LRCH2, LRMDA, LRP1, LRP1B, LRP8, LRPAP1, LRRC3, LRRC8D, LRRCC1, LRRIQ1, LRRIQ3, LSM3, LSS, LTBP4, LYN, LYPLA2, LYRM9, MAEA, MAGED2, MALSU1,
MAN2A2, MAP1A, MAP1B, MAP1S, MAP2, MAP2K5, MAP7D2, MARCKSL1, MAT2A, MCAT, MCRIP2, MCRS1, MDM4, MED10, MED13L, MED28, MED31, MEF2A, MELTF, MESP2, METTL1, METTL13, METTL15, METTL15P1, METTL16,
METTL25B, METTL26, MFAP1, MFN1, MGST1, MIA2, MIB2, MICOS13, MIEN1, MIF4GD, MKS1, MLLT11, MLX, MORC4, MOSMO, MOSPD2, MPND, MR1, MRPL14, MRPL20, MRPL23, MRPL28, MRPL3, MRPL34, MRPL36,
MRPL4, MRPL41, MRPL9, MRPS12, MRPS21, MRPS7, MSMO1, MSRB1, MSRB2, MT1X, MT2A, MTA1, MTARC1, MTCL1, MTHFD2, MTX3, MUC1, MUS81, MVP, MYBBP1A, MYL6, MYO15B, MYO3A, MYORG, NAGA,
NARF, NCAM1, NCLN, NCOA7, NDC80, NDUFA11, NDUFA12, NDUFA2, NDUFA3, NDUFA9, NDUFAB1, NDUFB2, NDUFB6, NDUFB7, NDUFB8, NDUFC2, NDUFC2-KCTD14, NDUFS5, NDUFS6, NEBL, NEDD4, NEDD8, NEFM, NELFCD, NEU1,
NEUROD2, NFATC1, NFE2L1, NGEF, NHERF1, NHLRC2, NHP2, NHS, NIBAN1, NIP7, NIPA2, NIPAL2, NKAP, NLGN1, NME1, NMU, NOC2L, NOL3, NOL6, NOP10, NOP16, NOS1AP, NR2F6, NSDHL, NSUN2,
NT5DC2, NTHL1, NUBPL, NUCB1, NUCLEOLIN, NUDC, NUDT1, NUDT16L1, NUDT8, NUP188, NUP37, NUPR1, NUTF2, OARD1, OAT, ODAD4, OFD1, OGT, ONECUT3, OPTN, ORC5, ORMDL2, OST4, OSTM1, PABPC1,
PABPC3, PAG1, PAICS, PAK1IP1, PAN2, PARD3B, PARK7, PARP1, PARP6, PAX5, PBX1, PBX3, PCBP4, PCDH17, PCED1A, PCK2, PCLAF, PCLO, PCM1, PCSK2, PCYT2, PDCD4, PDCD6, PDE4A, PDE4C,
PDGFA, PDK1, PEPD, PES1, PET100, PFAS, PFN4, PGD, PGP, PGRMC1, PHF21A, PHF21B, PHF7, PHGDH, PHYH, PIGW, PIM2, PIMREG, PITPNA, PITPNM3, PKD1, PLCB1, PLCXD1, PLEC, PLEKHA2,
PLEKHA8, PLEKHA8P1, PLEKHG1, PLEKHG4, PLIN3, PLOD1, PLPPR2, PLXNA4, PMP22, PMPCA, PNP, PNPLA2, PNPLA3, PNRC1, POLE4, POLK, POLR1C, POLR1G, POLR2H, POLR2L, POLR3C, POLR3H, POLR3K, POM121, POM121B,
POM121C, POMP, POP1, POP4, POP5, POR, PPA2, PPAN, PPAN-P2RY11, PPARGC1B, PPIA, PPIF, PPIL1, PPM1M, PPM1N, PPP1R15A, PPP2R3B, PPP3CA, PPRC1, PRDM16, PRDM5, PRDX1, PRDX3, PRDX4, PRDX6,
PRELID1, PRIMPOL, PRKAA2, PRKAB2, PRKD2, PRKD3, PRMT1, PROCA1, PROX1, PRRT2, PRSS27, PSAT1, PSMA2, PSMA3, PSMA5, PSMB3, PSMC5, PSMD1, PSMD12, PSME1, PSME3, PSPH, PTER, PTGES2, PTGES3,
PTP4A3, PTPN13, PTPRF, PTPRM, PTRH1, PTRH2, PUF60, PUS3, PWP2, PXDC1, PYGB, R3HDM2, RAB28, RAB29, RAB32, RAB35, RAB39B, RAB5IF, RAD23A, RAD50, RAD51AP2, RAN, RANBP1, RAPGEF3, RASEF,
RBKS, RBM12, RBM19, RBM20, RBM3, RBX1, RCC1, RCC1L, RDM1, REEP5, REEP6, REPS2, RETREG2, RETSAT, RFLNB, RFX3, RGS16, RGS5, RHOB, RHOBTB1, RIMS2, RIMS3, RIOK3, RMI1, RNASEH2C,
RNF13, RNF170, RNF213, RNF32, ROBO3, ROMO1, ROR1, RORA, RPRM, RPS6KA2, RPUSD1, RRM2, RRM2B, RRP1, RRP7A, RRP7BP, RRP9, RSRP1, RTKN, RTL5, RUSC1, RWDD2B, RYR2, S100PBP, SACS,
SAMD11, SAMHD1, SAPCD2, SARS1, SC5D, SCARB1, SCD, SCLT1, SCN11A, SCN4A, SCRN3, SCX, SCYL1, SCYL2, SDCCAG8, SDF2L1, SDHA, SDSL, SEC13, SEC63, SEH1L, SEL1L, SELENOT, SEMA3B, SESN2,
SETBP1, SETD7, SEZ6L2, SF3A3, SH2D2A, SH3BGR, SH3KBP1, SH3YL1, SHC2, SHKBP1, SHMT2, SHOX2, SHQ1, SIDT2, SIPA1L2, SIRT5, SIRT7, SLC12A9, SLC16A1, SLC16A6, SLC19A1, SLC1A4, SLC25A10, SLC25A11, SLC25A17,
SLC25A44, SLC25A5, SLC26A6, SLC33A1, SLC38A1, SLC38A12, SLC41A3, SLC43A1, SLC44A5, SLC50A1, SLC52A1, SLC52A2, SLC5A6, SLC60A2, SLC61A1, SLC6A8, SLC6A9, SLC7A1, SLC7A11, SLC7A3, SLC7A8, SLFN5, SLX4IP, SMC1B, SMIM14,
SMIM19, SNAP91, SNAPC1, SNCAIP, SNRNP25, SNRPD2, SNRPD3, SNRPE, SNRPG, SNRPGP15, SNTB1, SNX8, SOAT1, SOD1, SORCS1, SOX6, SPACA9, SPAG16, SPATA17, SPATA18, SPECC1L, SPEF2, SPEN, SPINK5, SPON1,
SPPL2B, SPRING1, SPTBN4, SQLE, SRCIN1, SRRD, SRRT, SRSF2, SRSF3, SRSF7, ST6GALNAC4, ST8SIA4, STAG2, STARD7, STC1, STC2, STEAP3, STIP1, STMND1, STX17, SULT4A1, SUMO3, SYCP2, SYNE1, SYNGR2,
TALDO1, TAPT1, TAS2R4, TASOR, TATDN2, TAX1BP3, TBC1D16, TBC1D5, TBCK, TBL1X, TBL1Y, TBL3, TCEA2, TCF12, TCF7L1, TCTN1, TDG, TDRP, TEAD1, TECR, TEDC1, TEDC2, TEX15, TFDP1, TFDP3,
TFE3, TFIP11, TFRC, THSD7A, TIMM10, TIMM13, TIMM17A, TIMM23, TIMM23B, TIMM50, TIMM8A, TIMM8B, TIPRL, TK1, TLCD1, TLCD2, TLCD3B, TMED9, TMEM106B, TMEM130, TMEM177, TMEM178B, TMEM179, TMEM38A, TMEM47,
TMEM50B, TMEM59L, TMEM91, TMEM97, TMSB10, TMSB4X, TMX1, TNFRSF10A, TNFRSF10B, TNFRSF10C, TNFRSF10D, TNIK, TNKS, TOMM22, TOMM5, TOX, TPI1, TPM2, TPM3, TPMT, TPRN, TPST1, TRAPPC2L, TRAPPC6A, TRIB3,
TRIM13, TRIM44, TRIM54, TRIM66, TRIP13, TRIQK, TRMT10A, TRMT10B, TRMT2A, TRMU, TRNAU1AP, TRO, TRUB2, TSC22D3, TSEN15, TSHZ2, TSLIG3A, TSR1, TSTD2, TTC34, TTC38, TTLL12, TUBA1A, TUBA1B, TUBA1C,
TUBA4A, TUBB, TUBB2A, TUBB4B, TUBB6, TUSC2, TXNDC17, TXNIP, TYW1, TYW1B, UACA, UBAP2L, UBE2G2, UCP2, UFL1, ULBP1, ULBP2, ULBP3, UMPS, UNC5B, UQCC5, UQCR10, UQCRH, UQCRHL, URB1,
USB1, USP40, USP51, UTP15, UTP20, VAMP8, VAPB, VCP, VDAC1, VDAC3, VEGFA, VIM, VKORC1L1, VLDLR, VPS33A, VRK3, WARS1, WDR3, WDR31, WDR4, WDR45, WDR46, WDR77, WIPF3, WNK4,
WNT2B, XBP1, XPOT, XRN1, YARS1, YDJC, YJEFN3, YPEL3, YPEL5, YWHAG, ZBTB20, ZBTB25, ZBTB8A, ZC3H12A, ZC3H6, ZC3H8, ZC4H2, ZCWPW1, ZDBF2, ZDHHC11, ZDHHC11B, ZDHHC22, ZDHHC3, ZDHHC6, ZFAND1,
ZFAND3, ZFP90, ZMAT1, ZMPSTE24, ZMYM1, ZNF268, ZNF274, ZNF280D, ZNF32, ZNF354A, ZNF395, ZNF484, ZNF518B, ZNF521, ZNF536, ZNF580, ZNF585A, ZNF585B, ZNF605, ZNF711, ZNF76, ZNF768, ZNF853, ZNHIT1, ZNRD2,
ZRANB3, ZSCAN30, ZWINT
